negative regulation of amyloid precursor protein catabolic process
Canis lupus familiaris, Gene Ontology annotations

Any process that stops, prevents or reduces the frequency, rate or extent of amyloid precursor protein catabolic process.

Identifier: GO:1902992
Synonyms: down regulation of amyloid precursor protein breakdown; down regulation of amyloid precursor protein catabolic process; down regulation of amyloid precursor protein catabolism; down regulation of amyloid precursor protein degradation; down regulation of APP catabolic process; down regulation of APP catabolism
Parent terms: is a negative regulation of protein metabolic process; is a regulation of amyloid precursor protein catabolic process
Regulates: negatively regulates amyloid precursor protein catabolic process
Child terms with annotated genes: negative regulation of amyloid-beta formation (9)
Aspect: biological process
Evidence codes: IEA electronic annotation

Genes annotated directly (2):
- PRNP (prion protein): involved in, IEA
- SORL1 (sortilin related receptor 1): involved in, IEA

Further genes annotated to more specific terms (7):
- ADAM10 (ADAM metallopeptidase domain 10)
- APOE (apolipoprotein E)
- CLU (clusterin)
- GGA3 (golgi associated, gamma adaptin ear containing, ARF binding protein 3)
- PIN1 (peptidylprolyl cis/trans isomerase, NIMA-interacting 1)
- RTN2 (reticulon 2)
- RTN4 (reticulon 4)
